microRNA set: response to cortisol (GO:0051414)
Species: Homo sapiens
Database: miEAA, GO Annotations indirect mature

microRNAs (21):
- hsa-miR-1343-3p
- hsa-miR-208a-5p
- hsa-miR-208b-5p
- hsa-miR-214-3p
- hsa-miR-218-2-3p
- hsa-miR-218-5p
- hsa-miR-24-3p
- hsa-miR-3074-5p
- hsa-miR-330-3p
- hsa-miR-3619-5p
- hsa-miR-3690
- hsa-miR-4254
- hsa-miR-4291
- hsa-miR-4511
- hsa-miR-6077
- hsa-miR-646
- hsa-miR-6783-3p
- hsa-miR-7-5p
- hsa-miR-7152-5p
- hsa-miR-761
- hsa-miR-922
